# Highly expressed in Ventral midbrain derived

Organism: Mus musculus
Source: miEAA, Cellular miRNAome Highly expressed mature

microRNAs (8):
mmu-miR-191-5p, mmu-miR-92a-3p, mmu-miR-26a-5p, mmu-miR-181a-5p, mmu-miR-21a-5p, mmu-miR-92b-3p, mmu-miR-10b-5p, mmu-miR-10a-5p
